GO term: axoneme
Species: Xenopus tropicalis
Database: Gene Ontology annotations
Description: The bundle of microtubules and associated proteins that forms the core of cilia (also called flagella) in eukaryotic cells and is responsible for their movements.
Identifier: GO:0005930
Synonyms: ciliary axoneme; cilium axoneme; flagellar axoneme; flagellum axoneme
Parent terms: is a cellular anatomical structure; part of cytoskeleton; part of ciliary plasm
Child terms with annotated genes: radial spoke (2); axonemal dynein complex (14); axonemal microtubule (20); axonemal basal plate (1); axonemal doublet microtubule (2); axonemal central apparatus (2)
Aspect: cellular component
Evidence codes: IBA biological aspect of ancestor; IEA electronic annotation; ISS sequence or structural similarity

Genes annotated directly (2):
- mns1 (meiosis specific nuclear structural 1): located in, ISS; IEA
- ccdc39 (coiled-coil domain 39 molecular ruler complex subunit): located in, IEA; ISS | is active in, IBA

Genes annotated directly: located in, IEA (47):
cfap107, cfap20, cfap251, cfap300, cfap52, cfap57, cfap91, cimip2b, cimip2c, cyb5d1, dnah1, dnah10, dnah11, dnah12, dnah14, dnah3, dnah5, dnah6, dnah7, dnah9, dnai1, dnai2, dnal1, dnal4, drc7,
dync2h1, efhc1, efhc2, ift80, LOC100488102, LOC100490346, LOC100497531, LOC116411510, nek8, nphp1, nubp2, odad4, pierce2, rsph10b, septin7, tekt1, tekt2, tekt3, tekt4, wdpcp, wdr11, wdr35

Genes annotated directly: located in, IEA | is active in, IBA (11):
- cfap43 (cilia and flagella associated protein 43)
- itf54 (intraflagellar transport 54)
- spag6 (sperm associated antigen 6)
- XB5950141 (uncharacterized XB5950141)
- arl6 (ARF like GTPase 6)
- dync2li1 (dynein, cytoplasmic 2, light intermediate chain 1)
- cfap206 (cilia and flagella associated protein 206)
- spef1 (sperm flagellar 1)
- dcdc2 (doublecortin domain containing 2)
- rsph9 (radial spoke head 9 homolog)
- rsph6a (radial spoke head 6 homolog A)

Genes annotated directly: is active in, IBA (45):
- LOC116409788 (tubulin monoglycylase TTLL3-like)
- dnai7 (dynein axonemal intermediate chain 7)
- hydin (HYDIN, axonemal central pair apparatus protein)
- LOC116408257 (tubulin monoglycylase TTLL3-like)
- LOC116409534 (phosphatidylinositol polyphosphate 5-phosphatase type IV-like)
- dnaaf1 (dynein axonemal assembly factor 1)
- inpp5e (inositol polyphosphate-5-phosphatase E)
- LOC101731958 (phosphatidylinositol polyphosphate 5-phosphatase type IV-like)
- kifap3 (kinesin-associated protein 3)
- LOC116411000 (tubulin monoglycylase TTLL3-like)
- cfap44 (cilia and flagella associated protein 44)
- LOC101730911 (tubulin monoglycylase TTLL3)
- rp1l1 (retinitis pigmentosa 1 like 1)
- LOC101735025 (phosphatidylinositol polyphosphate 5-phosphatase type IV-like)
- LOC100497171
- LOC105946870 (tubulin monoglycylase TTLL3)
- LOC105947023 (tubulin monoglycylase TTLL3)
- LOC101734627 (phosphatidylinositol polyphosphate 5-phosphatase type IV-like)
- ift172 (intraflagellar transport 172)
- spata7 (spermatogenesis associated 7)
- LOC101730880 (tubulin monoglycylase TTLL3)
- cfap184 (cilia and flagella associated protein 184)
- odad1 (outer dynein arm docking complex subunit 1)
- cfap36 (cilia and flagella associated protein 36)
- LOC100490189 (tubulin monoglycylase TTLL3)
- LOC100489248 (tubulin monoglycylase TTLL3)
- ift140 (intraflagellar transport 140)
- ttll3 (tubulin tyrosine ligase like 3)
- sec16a (SEC16 homolog A, endoplasmic reticulum export factor)
- bbs7 (Bardet-Biedl syndrome 7)
- LOC100496251 (tubulin monoglycylase TTLL3)
- LOC101734221 (tubulin monoglycylase TTLL3)
- drc2 (dynein regulatory complex subunit 2)
- lrrc51 (leucine rich repeat containing 51)
- LOC101734556 (phosphatidylinositol polyphosphate 5-phosphatase type IV-like)
- spata4 (spermatogenesis associated 4)
- cfap263 (cilia and flagella associated protein 263)
- dnali1 (dynein axonemal light intermediate chain 1)
- LOC116409496 (tubulin monoglycylase TTLL3-like)
- drc1 (dynein regulatory complex subunit 1)
- bbs1 (Bardet-Biedl syndrome 1)
- LOC116410516 (tubulin monoglycylase TTLL3-like)
- LOC100493599 (spermatogenesis-associated protein 7 homolog)
- LOC100493511 (tubulin monoglycylase TTLL3)
- lca5 (LCA5, lebercilin)

Further genes annotated to more specific terms (18):
spag17, saxo2, dnah2, dnaaf19, dnai3, dnaaf8, spag16, ift70a, LOC116410971, spmip8, efhb, enkur, cep162, LOC100497718, nme7, dnai4, LOC100490937, cfap210
